Phenotype: adult thorax
Species: Drosophila melanogaster
Database: FlyBase phenotype annotations (phenotypic class, or the anatomical structure affected)
Description: Thorax of the adult.
Identifier: FBbt:00003018
Parent terms: is a thorax; is a adult tagma; part of adult postcephalic region
Child terms with annotated genes: adult thoracic segment (1547); adult thoracic sensillum (324); adult external thorax (1451); adult somatic muscle of thorax (145)
Further genes annotated only to more specific terms: 1466

Genes whose perturbation gives this phenotype (101):
- trx (trithorax): trx<00347>; trx<3> (anterior) PMID:10224264; trx<Z11> (anterior) PMID:10224264
- M(3)80 (Minute (3) 80): M(3)80<1> (heat sensitive) PMID:6795082
- sna (snail): sna<5> PMID:17246230; sna<1> PMID:17246230; sna<2> PMID:17246230; 3 more
- ft (fat): ft<2> PMID:3417051; ft<1> PMID:3417051; ft<3> PMID:3417051; 2 more
- Dented (Dented): Dented<1>
- lfl (little fly-like): lfl<1> PMID:4204880; lfl<1>; lfl<2>; 1 more
- l(2)37Bb (lethal (2) 37Bb): l(2)37Bb<9> PMID:8683095
- sr (stripe): sr<VJ54rv1> PMID:8119132
- clv-2 (cloven thorax 2): clv-2<D> (dorsal)
- sml (small): sml<1>
- qm (quemao): qm<57> PMID:9611212; qm<1> PMID:9611212
- CG11444 (uncharacterized protein): CG11444<BG01894> (dorsal) PMID:24931409
- pyd (polychaetoid): pyd<tex2> PMID:18423436; pyd<tex1> PMID:18423436
- Trf2 (TATA box binding protein-related factor 2): Trf2<P1> PMID:17015475
- Burs (Bursicon): Burs<Z1091> PMID:15242619
- AsnRS (Asparaginyl-tRNA synthetase): AsnRS<ts1> PMID:8683095; AsnRS<ts2> PMID:8683095
- Mhc (Myosin heavy chain): Mhc<S1> (dorsal) PMID:23555310; Mhc<5> (dorsal); Mhc<8> PMID:3135237; 1 more
- vtw (vertical wings): vtw<1> PMID:410901
- eyg (eyegone): eyg<M3-12> PMID:18639538
- sph (sparse hairs): sph<1> (conditional ts) PMID:4204880; sph<1> (conditional ts); sph<3> (conditional ts); 4 more
- Sxl (Sex lethal): Sxl<f25,M1>
- brb (broad abdomen): brb<2>
- tri (trident): tri<1>
- msn (misshapen): msn<03349> PMID:15596544
- rdt (reduced thorax): rdt<1>
- lawc (leg arista wing complex): lawc<p1> PMID:10388823
- tny (thorny): tny<1>
- prg (piragua): prg<3> (somatic clone) PMID:28011160
- mod (modulo): mod<L8> (somatic clone, cell autonomous) PMID:9718368; mod<L8> (somatic clone) PMID:9718368
- pra (prawny abdomen): pra<1>
- hry (hairy): hry<1> (ectopic, somatic clone) PMID:10693810
- Sb (Stubble): Sb<hs.PB> (conditional ts) PMID:16322506; Sb<hs.PB> (dorsal, heat sensitive) PMID:16322506
- kay (kayak): kay<unspecified> PMID:11901120; kay<2> (dorsal) PMID:12049765; kay<2> (dorsal) PMID:10433922; 1 more
- mib (miniature bristles): mib<1>
- tkv (thickveins): tkv<2L-223-29>
- rey (rough eye on X): rey<2>
- ac (achaete): ac<3> PMID:16084506; ac<sbm> PMID:16084506
- Nu (Nude on 2 or 3): Nu<1>
- l(1)ts504 (lethal (1) ts504): l(1)ts504<1> PMID:28304775
- pvt (postverticalless): pvt<1>
- split-thorax (split thorax): split-thorax<1>
- Snr1 (Snf5-related 1): Snr1<R3> (dorsal & chaeta, somatic clone) PMID:12645932
- clu (clueless): clu<d00713> PMID:35332133
- l(3)77CDj (lethal (3) 77CDj): l(3)77CDj<V5> PMID:10581285
- sgg (shaggy): sgg<32> (somatic clone) PMID:2088728
- Shark (SH2 ankyrin repeat kinase): Shark<1> (dorsal) PMID:10716948
- MED19 (Mediator complex subunit 19): MED19<2> (somatic clone - tissue specific) PMID:32737196
- tai (taiman): tai<BG01746> (dorsal) PMID:24931409
- stan (starry night): stan<frz3> PMID:23973164
- corto (corto): corto<420> PMID:11810228
- cype (cyclope): cype<03771> PMID:11514451
- psq (pipsqueak): psq<E39> PMID:8557044; psq<E34> PMID:8557044; psq<F112> PMID:8557044; 1 more
- Sce (Sex combs extra): Sce<I48A.gen> PMID:26178786
- dsh (dishevelled): dsh<A21> PMID:12072470; dsh<A3> PMID:12072470; dsh<1>
- ush (u-shaped): ush<E2> PMID:18773887; ush<VX22> (dorsal, somatic clone) PMID:9367989; ush<TgR+1> (dorsal, somatic clone) PMID:9367989; 5 more
- Chi (Chip): Chi<E> PMID:18329012
- Np (Notopleural): Np<1> PMID:17246819
- su(f) (suppressor of forked): su(f)<4> (anterior, dorsal) PMID:4204880; su(f)<4>; su(f)<6> (heat sensitive) PMID:4204880; 1 more
- chm (chameau): chm<14> (pharate adult stage) PMID:16391236
- smk (smoky): smk<1>
- Med (Medea): Med<11> PMID:9502722; Med<15> PMID:9502722
- sav (salvador): sav<shrp-3> (somatic clone) PMID:12421711
- H (Hairless): H<P1>
- pnr (pannier): pnr<MD237> (dorsal) PMID:11901120
- ed (echinoid): ed<4.12> (ectopic) PMID:14627723
- ovo (ovo): ovo<PL107> (somatic clone) PMID:12915226; ovo<svb-R9> (somatic clone) PMID:12915226; ovo<svb-1> (somatic clone) PMID:12915226
- vg (vestigial): vg<hR>; vg<W>
- dusky-body (dusky body): dusky-body<1>
- Rab6 (Rab6): Rab6<08323> (somatic clone, cell non-autonomous) PMID:10459009
- sca (scabrous): sca<MSKF> PMID:9755198; sca<UM2> PMID:9755198; sca<OB7> PMID:9755198; 2 more
- smo (smoothened): smo<3> (somatic clone) PMID:12702686
- mn (manikin): mn<1>
- Sq (Squat): Sq<1>
- dpy (dumpy): dpy<T56e>; dpy<lvI>; dpy<ov1>; 2 more
- flw (flapwing): flw<2> PMID:410901
- Pink1 (PTEN-induced putative kinase 1): Pink1<B9> PMID:25145627; Pink1<B9> PMID:32060339; Pink1<B9> PMID:27336715; 26 more
- mu (mussed): mu<1> (dorsal)
- Eogt (EGF-domain O-GlcNAc transferase): Eogt<ex10> (somatic clone) PMID:23671640
- rab (rabbit): rab<1>
- Hel25E (Helicase at 25E): Hel25E<3> (P-stage) PMID:9215899
- park (parkin): park<25> (dorsal) PMID:24898855; park<1> PMID:19056353; park<25> PMID:27336715; 17 more
- crc (cryptocephal): crc<1> (dorsal) PMID:10924469
- up (upheld): up<101> PMID:121656; up<int-1> PMID:410901
- smt (small thorax): smt<1>
- PolG1 (DNA polymerase gamma subunit 1): PolG1<10> PMID:10581287
- jbug (jitterbug): jbug<30> PMID:34173831; jbug<133> PMID:34173831
- dpp (decapentaplegic): dpp<hr27> PMID:6804094
- N (Notch): N<Mcd5> (somatic clone) PMID:11719214; N<Mcd1> PMID:11719214; N<Mcd2> PMID:11719214; 7 more
- hocher (hocher): hocher<MBT> PMID:8830723
- Vang (Van Gogh): Vang<XG41> PMID:9725839; Vang<A5> PMID:9725839; Vang<A3> PMID:9725839; 4 more
- lgh (longhaired): lgh<1>
- y (yellow): y<2h15> PMID:9649529; y<2h25> PMID:9649529; y<dh1> PMID:9649529; 19 more
- wap (wings apart): wap<1>; wap<3>; wap<2>
- taw (tawny): taw<1>
- Gug (Grunge): Gug<35> (somatic clone) PMID:12506006
- Src42A (Src oncogene at 42A): Src42A<r43> (dorsal) PMID:10634792; Src42A<Jp45> (dorsal) PMID:10634792; Src42A<6-1> PMID:15857910
- Ipk2 (Inositol phosphate kinase 2): Ipk2<20B> (P-stage, germline clone, maternal effect) PMID:26647185
- hep (hemipterous): hep<1> (dorsal, maternal effect) PMID:10433922; hep<1> (dorsal) PMID:9405368; hep<1> (dorsal) PMID:10634792; 2 more
- mk (murky): mk<1>
- Sh (Shaker): Sh<4>
- cpw (canopy wing): cpw<1>
